Abnormal circulating lactate dehydrogenase concentration
Homo sapiens, Human Phenotype Ontology gene annotations

A deviation from the normal serum concentration/activity of lactate dehydrogenase (LDH), which catalyzes the reduction of pyruvate to form lactate.

Identifier: HP:0045040
Synonyms: Abnormal circulating LDH concentration; Abnormal lactate dehydrogenase level; Abnormal LDH level; AbnormalLDH level
Parent terms: is a Abnormal circulating enzyme concentration or activity
Child terms with annotated genes: Increased circulating lactate dehydrogenase concentration (85); Reduced circulating lactate dehydrogenase concentration (1)

Genes with this phenotype in their diseases (21):
- POMGNT2 (protein O-linked mannose N-acetylglucosaminyltransferase 2 (beta 1,4-)): Walker-Warburg syndrome (ORPHA:899, very frequent)
- CRPPA (CDP-L-ribitol pyrophosphorylase A): Walker-Warburg syndrome (ORPHA:899, very frequent)
- POMT1 (protein O-mannosyltransferase 1): Walker-Warburg syndrome (ORPHA:899, very frequent)
- COL4A1 (collagen type IV alpha 1 chain): Walker-Warburg syndrome (ORPHA:899, very frequent)
- TP53 (tumor protein p53): Osteosarcoma (ORPHA:668, frequent)
- FKTN (fukutin): Walker-Warburg syndrome (ORPHA:899, very frequent)
- RB1 (RB transcriptional corepressor 1): Osteosarcoma (ORPHA:668, frequent)
- DAG1 (dystroglycan 1): Walker-Warburg syndrome (ORPHA:899, very frequent)
- FKRP (fukutin related protein): Walker-Warburg syndrome (ORPHA:899, very frequent)
- B3GALNT2 (beta-1,3-N-acetylgalactosaminyltransferase 2): Walker-Warburg syndrome (ORPHA:899, very frequent)
- GATA1 (GATA binding protein 1): Thrombocytopenia with congenital dyserythropoietic anemia (ORPHA:67044, very frequent)
- LDHA (lactate dehydrogenase A): Glycogen storage disease due to lactate dehydrogenase M-subunit deficiency (ORPHA:284426, occasional)
- POMGNT1 (protein O-linked mannose N-acetylglucosaminyltransferase 1 (beta 1,2-)): Walker-Warburg syndrome (ORPHA:899, very frequent)
- POMT2 (protein O-mannosyltransferase 2): Walker-Warburg syndrome (ORPHA:899, very frequent)
- POMK (protein O-mannose kinase): Walker-Warburg syndrome (ORPHA:899, very frequent)
- ACADM (acyl-CoA dehydrogenase medium chain): Medium chain acyl-CoA dehydrogenase deficiency (ORPHA:42, occasional)
- B4GAT1 (beta-1,4-glucuronyltransferase 1): Walker-Warburg syndrome (ORPHA:899, very frequent)
- LARGE1 (LARGE xylosyl- and glucuronyltransferase 1): Walker-Warburg syndrome (ORPHA:899, very frequent)
- SIL1 (SIL1 nucleotide exchange factor): Marinesco-Sjögren syndrome (ORPHA:559, very frequent)
- CHEK2 (checkpoint kinase 2): Osteosarcoma (ORPHA:668, frequent)
- RXYLT1 (ribitol xylosyltransferase 1): Walker-Warburg syndrome (ORPHA:899, very frequent)

Further genes annotated to more specific terms (82):
ALDOA, OCRL, SAT1, IRAK1, FLI1, LIPA, BCL6, STAT4, PIK3CG, BCL2, SLC7A7, JAK2, NSUN2, XK, MVK, GPI, VPS13A, KLF1, PHOX2B, SLC19A1, HACE1, KY, TCIRG1, HELLPAR, PLEC,
PEX2, STIM1, TET2, LYST, CFI, GAA, GCLC, LDHB, CPT2, PFKM, MTHFD1, PITRM1, ALK, CAV3, MLIP, PNPLA2, PIEZO1, RHCE, MPL, AKR1D1, TOMM7, MT-CO3, HMGCS2, ACAD9, CD46,
LMO1, ZNFX1, MYC, SLC4A1, OBSCN, IL27RA, CBLIF, KIF23, PIGA, HMOX1, LIN28B, KCNN4, SPP1, MYCN, HBB, PLA2G6, LPIN1, AIFM1, SLC25A13, IGH, RPS14, CFH, PSMB9, RHAG, RHD,
CALR, ABCG8, CDAN1, HLA-DRB1, MT-CO1, USB1, DHFR
